Organism: Arabidopsis thaliana
Source: Plant Cistrome DAP-seq (O'Malley et al. 2016)
Assay: DAP-seq on PCR-amplified, unmethylated leaf genomic DNA
Peaks: 8370
Target rule: peak summit from 1,000 bp upstream to 200 bp downstream of the gene start

Genes with a peak near their start (2244):
3xHMG-box1, A/N-InvB, A/N-InvD, AAP8, AAT, ABA1, ABCA2, ABCF2, ABCG18, ABCG22, ABCG7, ABCI14, ABCI21, ABF3, ACA7, ACBP6, ACHT1, ACL, ACLA-1, ACR3, ACS, ACX4, ADK1, AFB3, AGD7,
AGD9, AGF2, AGL21, AGL66, AGL79, AGL8, AGL87, AGO1, AGP41, AGT2, AHL22, AHP4, AIG2L, ALA1, ALD1, ALKBH2, ALL1, ALMT1, ALPHA DOX2, AMY2, ANAC026, AP1, APE2, APG1, APG12B,
APK2A, APL3, APRL7, ARA12, ARASP, ARF10, ARF8, ARP6, ARPC3, ARR15, ARR9, ASG4, ASN1, ASP4, ASPG1, AST91, AT-HSFB2B, AT1G01300, AT1G01305, AT1G01450, AT1G01500, AT1G01540, AT1G01630, AT1G02110, AT1G02305,
AT1G02320, AT1G02370, AT1G02740, AT1G02750, AT1G02760, AT1G02813, AT1G03020, AT1G03022, AT1G03320, AT1G03830, AT1G03982, AT1G03990, AT1G04500, AT1G04501, AT1G04778, AT1G04910, AT1G05280, AT1G05577, AT1G05650, AT1G05660, AT1G05675, AT1G05805, AT1G06120, AT1G06135, AT1G06270,
AT1G06630, AT1G06645, AT1G06650, AT1G07030, AT1G07400, AT1G08210, AT1G08315, AT1G08440, AT1G09010, AT1G09026, AT1G09280, AT1G09390, AT1G09520, AT1G09650, AT1G10000, AT1G10682, AT1G10980, AT1G11125, AT1G11280, AT1G11360, AT1G11440, AT1G11730, AT1G11780, AT1G11930, AT1G11940,
AT1G11950, AT1G12000, AT1G12244, AT1G12450, AT1G12660, AT1G12938, AT1G13200, AT1G14040, AT1G14260, AT1G14730, AT1G14810, AT1G14820, AT1G15002, AT1G15010, AT1G15230, AT1G15240, AT1G15770, AT1G15970, AT1G16025, AT1G16040, AT1G16260, AT1G16270, AT1G16360, AT1G16510, AT1G16905,
AT1G17160, AT1G17350, AT1G17410, AT1G18265, AT1G18485, AT1G18990, AT1G19040, AT1G19115, AT1G19210, AT1G19290, AT1G19310, AT1G19397, AT1G19690, AT1G20040, AT1G20070, AT1G20310, AT1G20520, AT1G20690, AT1G20750, AT1G20760, AT1G20795, AT1G20870, AT1G20875, AT1G21340, AT1G21420,
AT1G21475, AT1G21530, AT1G21540, AT1G21550, AT1G21560, AT1G21630, AT1G21780, AT1G22100, AT1G22160, AT1G22520, AT1G22660, AT1G22800, AT1G23000, AT1G23140, AT1G23149, AT1G23150, AT1G23340, AT1G23440, AT1G23460, AT1G23500, AT1G23510, AT1G23580, AT1G24530, AT1G24620, AT1G25480,
AT1G26160, AT1G26180, AT1G26320, AT1G26370, AT1G26470, AT1G26680, AT1G26720, AT1G26916, AT1G27090, AT1G27350, AT1G27385, AT1G27435, AT1G27550, AT1G27670, AT1G27750, AT1G28020, AT1G28030, AT1G28100, AT1G28570, AT1G28640, AT1G29025, AT1G29090, AT1G29720, AT1G29740, AT1G29770,
AT1G29810, AT1G30320, AT1G30830, AT1G30845, AT1G31080, AT1G31270, AT1G31335, AT1G31780, AT1G31790, AT1G32010, AT1G32290, AT1G32460, AT1G32760, AT1G32910, AT1G33070, AT1G33470, AT1G33490, AT1G33840, AT1G33860, AT1G33925, AT1G33930, AT1G34160, AT1G34770, AT1G35400, AT1G35550,
AT1G36060, AT1G36280, AT1G36940, AT1G38950, AT1G43720, AT1G44085, AT1G45160, AT1G45165, AT1G45230, AT1G45234, AT1G46840, AT1G47370, AT1G47495, AT1G47530, AT1G47940, AT1G47980, AT1G48070, AT1G48080, AT1G48170, AT1G48180, AT1G48315, AT1G48745, AT1G48960, AT1G49220, AT1G49290,
AT1G49520, AT1G49580, AT1G50020, AT1G50070, AT1G50510, AT1G50680, AT1G50690, AT1G50732, AT1G51000, AT1G51270, AT1G51290, AT1G51670, AT1G51745, AT1G51790, AT1G51810, AT1G52100, AT1G52130, AT1G52140, AT1G52350, AT1G52360, AT1G52560, AT1G52565, AT1G52600, AT1G52630, AT1G52750,
AT1G52810, AT1G52855, AT1G52930, AT1G53250, AT1G53366, AT1G53370, AT1G53410, AT1G53440, AT1G53635, AT1G54220, AT1G54230, AT1G54575, AT1G55340, AT1G55790, AT1G55915, AT1G55950, AT1G56080, AT1G56150, AT1G56320, AT1G56345, AT1G56350, AT1G56400, AT1G56500, AT1G56553, AT1G57570,
AT1G57650, AT1G57830, AT1G59453, AT1G59710, AT1G59910, AT1G60010, AT1G60110, AT1G60320, AT1G60505, AT1G61090, AT1G61093, AT1G61260, AT1G61970, AT1G62050, AT1G62490, AT1G62500, AT1G62660, AT1G62780, AT1G62920, AT1G63410, AT1G63600, AT1G64380, AT1G64450, AT1G64620, AT1G64628,
AT1G65170, AT1G65220, AT1G65370, AT1G65481, AT1G65483, AT1G65560, AT1G65820, AT1G66235, AT1G66475, AT1G66500, AT1G66930, AT1G67105, AT1G67148, AT1G67310, AT1G67410, AT1G67510, AT1G67540, AT1G67590, AT1G67635, AT1G67700, AT1G67820, AT1G67910, AT1G67920, AT1G68070, AT1G68080,
AT1G68140, AT1G68180, AT1G68280, AT1G68390, AT1G68400, AT1G68526, AT1G68570, AT1G68845, AT1G69460, AT1G69470, AT1G69572, AT1G69610, AT1G69650, AT1G69760, AT1G70100, AT1G70280, AT1G70620, AT1G70680, AT1G70970, AT1G71200, AT1G71210, AT1G71410, AT1G71420, AT1G72110, AT1G72120,
AT1G72141, AT1G72780, AT1G73440, AT1G73510, AT1G73920, AT1G74330, AT1G74370, AT1G75530, AT1G75580, AT1G75730, AT1G75740, AT1G75880, AT1G76120, AT1G76210, AT1G76360, AT1G76370, AT1G76480, AT1G76580, AT1G76590, AT1G76600, AT1G76770, AT1G76830, AT1G76878, AT1G76960, AT1G77260,
AT1G77270, AT1G77280, AT1G77640, AT1G77765, AT1G77800, AT1G77932, AT1G78030, AT1G78040, AT1G78172, AT1G78310, AT1G78476, AT1G78740, AT1G78840, AT1G78865, AT1G78910, AT1G79010, AT1G79190, AT1G79470, AT1G79950, AT1G80120, AT1G80400, AT1G80450, AT1G80500, AT1G80510, AT1G80630,
AT1G80640, AT1G80700, AT1G80970, AT2G01023, AT2G01220, AT2G01370, AT2G01422, AT2G02148, AT2G02550, AT2G02835, AT2G02840, AT2G03260, AT2G03270, AT2G03660, AT2G03931, AT2G03938, AT2G04300, AT2G04845, AT2G04850, AT2G04940, AT2G05765, AT2G06562, AT2G06908, AT2G07280, AT2G07687,
AT2G08986, AT2G09970, AT2G09990, AT2G10260, AT2G11010, AT2G12935, AT2G13350, AT2G13363, AT2G14000, AT2G14700, AT2G14710, AT2G14870, AT2G14878, AT2G15000, AT2G15345, AT2G15420, AT2G15670, AT2G15910, AT2G16270, AT2G16365, AT2G16450, AT2G16490, AT2G16580, AT2G16594, AT2G16595,
AT2G16660, AT2G16790, AT2G16800, AT2G17320, AT2G17442, AT2G17785, AT2G17830, AT2G18110, AT2G18780, AT2G18860, AT2G18920, AT2G18930, AT2G19210, AT2G19970, AT2G20060, AT2G20480, AT2G20613, AT2G20920, AT2G20921, AT2G21220, AT2G21235, AT2G21780, AT2G21980, AT2G21990, AT2G22122,
AT2G22320, AT2G22590, AT2G23020, AT2G23171, AT2G23321, AT2G24205, AT2G24440, AT2G24510, AT2G24600, AT2G24700, AT2G25130, AT2G25740, AT2G26135, AT2G26340, AT2G26470, AT2G26610, AT2G26865, AT2G26920, AT2G27160, AT2G27680, AT2G28085, AT2G28090, AT2G28660, AT2G28680, AT2G28710,
AT2G29260, AT2G29605, AT2G29780, AT2G29830, AT2G30230, AT2G30310, AT2G30760, AT2G30780, AT2G30925, AT2G30930, AT2G31010, AT2G31100, AT2G31215, AT2G31345, AT2G31725, AT2G31990, AT2G32200, AT2G32220, AT2G32310, AT2G32710, AT2G33180, AT2G33300, AT2G33350, AT2G33690, AT2G33815,
AT2G33847, AT2G34080, AT2G34280, AT2G34585, AT2G34610, AT2G34990, AT2G35280, AT2G35450, AT2G35460, AT2G35733, AT2G35738, AT2G36210, AT2G36290, AT2G36295, AT2G36440, AT2G36485, AT2G36650, AT2G36690, AT2G37030, AT2G37120, AT2G37435, AT2G37650, AT2G37700, AT2G37730, AT2G37900,
AT2G37950, AT2G38240, AT2G38350, AT2G38365, AT2G38390, AT2G38500, AT2G38510, AT2G38690, AT2G38695, AT2G38820, AT2G38920, AT2G39240, AT2G39410, AT2G39440, AT2G39490, AT2G39500, AT2G39750, AT2G39920, AT2G40935, AT2G41231, AT2G41233, AT2G41360, AT2G41390, AT2G41550, AT2G41600,
AT2G41610, AT2G41710, AT2G41790, AT2G41810, AT2G41870, AT2G42150, AT2G42388, AT2G42560, AT2G42640, AT2G43180, AT2G43300, AT2G43370, AT2G43450, AT2G43470, AT2G43610, AT2G43700, AT2G43860, AT2G43870, AT2G43880, AT2G43890, AT2G44290, AT2G44300, AT2G44304, AT2G44370, AT2G44400,
AT2G44510, AT2G44798, AT2G44820, AT2G45161, AT2G46192, AT2G46230, AT2G46915, AT2G47200, AT2G47210, AT2G47830, AT2G47844, AT2G47850, AT3G01085, AT3G01202, AT3G01705, AT3G01820, AT3G01830, AT3G02060, AT3G02220, AT3G02890, AT3G02910, AT3G03080, AT3G03290, AT3G03960, AT3G04010,
AT3G04020, AT3G04040, AT3G04250, AT3G04500, AT3G04760, AT3G04980, AT3G05220, AT3G05270, AT3G05510, AT3G05560, AT3G05685, AT3G05725, AT3G06125, AT3G06340, AT3G06520, AT3G06630, AT3G06690, AT3G06710, AT3G07010, AT3G07200, AT3G07270, AT3G07340, AT3G07450, AT3G07710, AT3G07720,
AT3G07760, AT3G08840, AT3G09505, AT3G09585, AT3G09870, AT3G09960, AT3G10015, AT3G10060, AT3G10460, AT3G10470, AT3G10610, AT3G11160, AT3G11385, AT3G11415, AT3G11450, AT3G11460, AT3G11510, AT3G11740, AT3G11770, AT3G11825, AT3G11830, AT3G12410, AT3G12420, AT3G12440, AT3G12470,
AT3G12545, AT3G12590, AT3G12830, AT3G12835, AT3G12840, AT3G12965, AT3G13223, AT3G13224, AT3G13433, AT3G13590, AT3G13672, AT3G13820, AT3G13930, AT3G14395, AT3G14560, AT3G14840, AT3G15040, AT3G15160, AT3G15534, AT3G15604, AT3G15860, AT3G15870, AT3G15960, AT3G15970, AT3G16432,
AT3G16560, AT3G16590, AT3G17140, AT3G17150, AT3G17152, AT3G17225, AT3G17261, AT3G17720, AT3G18020, AT3G18120, AT3G18180, AT3G18190, AT3G18360, AT3G18362, AT3G18500, AT3G19030, AT3G19274, AT3G19680, AT3G19895, AT3G20180, AT3G20220, AT3G20300, AT3G20555, AT3G20557, AT3G20610,
AT3G20885, AT3G20978, AT3G20980, AT3G21460, AT3G21600, AT3G21650, AT3G21940, AT3G22072, AT3G22235, AT3G22436, AT3G22550, AT3G22560, AT3G22750, AT3G22968, AT3G22970, AT3G23420, AT3G23460, AT3G23633, AT3G24030, AT3G24180, AT3G24260, AT3G24517, AT3G24610, AT3G24690, AT3G25060,
AT3G25470, AT3G25660, AT3G25870, AT3G26010, AT3G26480, AT3G26630, AT3G27050, AT3G27270, AT3G27900, AT3G28200, AT3G28500, AT3G28550, AT3G28640, AT3G28715, AT3G29050, AT3G29560, AT3G29635, AT3G29760, AT3G31051, AT3G31350, AT3G32160, AT3G32904, AT3G42570, AT3G43870, AT3G43910,
AT3G44170, AT3G44190, AT3G44570, AT3G44700, AT3G44784, AT3G44790, AT3G44840, AT3G44940, AT3G45260, AT3G45460, AT3G45490, AT3G45580, AT3G45910, AT3G46070, AT3G46300, AT3G46310, AT3G46540, AT3G46630, AT3G46730, AT3G47180, AT3G47341, AT3G47380, AT3G47630, AT3G47680, AT3G47830,
AT3G47965, AT3G47980, AT3G48298, AT3G48510, AT3G48980, AT3G49190, AT3G49210, AT3G49550, AT3G50010, AT3G50230, AT3G50280, AT3G50430, AT3G50540, AT3G50790, AT3G50800, AT3G50895, AT3G51150, AT3G51340, AT3G51360, AT3G51410, AT3G51440, AT3G51870, AT3G52040, AT3G52440, AT3G52550,
AT3G52610, AT3G52740, AT3G53010, AT3G53250, AT3G53310, AT3G53470, AT3G53950, AT3G54085, AT3G54310, AT3G54802, AT3G54804, AT3G55735, AT3G56210, AT3G56220, AT3G56320, AT3G56330, AT3G56408, AT3G56880, AT3G57460, AT3G57540, AT3G57700, AT3G57780, AT3G57800, AT3G57810, AT3G57850,
AT3G57970, AT3G57980, AT3G58060, AT3G58130, AT3G58165, AT3G58320, AT3G58440, AT3G58450, AT3G58590, AT3G58630, AT3G58670, AT3G58770, AT3G58800, AT3G59020, AT3G59210, AT3G59240, AT3G59570, AT3G59630, AT3G59660, AT3G59670, AT3G59850, AT3G59890, AT3G60238, AT3G60320, AT3G60420,
AT3G60590, AT3G60690, AT3G60960, AT3G61010, AT3G61117, AT3G61410, AT3G61571, AT3G61610, AT3G61700, AT3G61920, AT3G62735, AT3G62820, AT3G62840, AT3G62890, AT3G62930, AT3G63220, AT3G63230, AT3G63240, AT3G63270, AT3G63290, AT3G63380, AT4G00030, AT4G00070, AT4G00238, AT4G00520,
AT4G00893, AT4G00895, AT4G01090, AT4G01280, AT4G01335, AT4G01380, AT4G02325, AT4G02360, AT4G02820, AT4G03030, AT4G03405, AT4G03410, AT4G03580, AT4G03728, AT4G04190, AT4G04260, AT4G04690, AT4G04957, AT4G05030, AT4G05040, AT4G05095, AT4G05150, AT4G05350, AT4G05360, AT4G05630,
AT4G05632, AT4G06599, AT4G08540, AT4G08570, AT4G09130, AT4G09160, AT4G09432, AT4G09440, AT4G09870, AT4G10130, AT4G10140, AT4G10300, AT4G10490, AT4G10650, AT4G10750, AT4G10820, AT4G10930, AT4G11405, AT4G12130, AT4G12290, AT4G12370, AT4G12710, AT4G13220, AT4G13572, AT4G13720,
AT4G13730, AT4G13790, AT4G14200, AT4G14225, AT4G14230, AT4G14240, AT4G14250, AT4G14251, AT4G15061, AT4G15070, AT4G15075, AT4G15160, AT4G15270, AT4G15470, AT4G15660, AT4G15670, AT4G15700, AT4G15740, AT4G16030, AT4G16230, AT4G16670, AT4G16745, AT4G16748, AT4G16930, AT4G17020,
AT4G17080, AT4G17200, AT4G17360, AT4G17370, AT4G17585, AT4G17740, AT4G17760, AT4G17765, AT4G18450, AT4G18650, AT4G18840, AT4G19006, AT4G19130, AT4G19220, AT4G19430, AT4G19970, AT4G20115, AT4G20190, AT4G20250, AT4G21140, AT4G21580, AT4G21903, AT4G22160, AT4G22240, AT4G22350,
AT4G22390, AT4G22400, AT4G22485, AT4G22505, AT4G22620, AT4G22630, AT4G22635, AT4G22650, AT4G22730, AT4G22753, AT4G23432, AT4G23915, AT4G24204, AT4G25160, AT4G25400, AT4G25740, AT4G25770, AT4G25780, AT4G25800, AT4G25920, AT4G26340, AT4G26470, AT4G26480, AT4G26483, AT4G26670,
AT4G26675, AT4G26680, AT4G26910, AT4G26950, AT4G27510, AT4G27560, AT4G27654, AT4G27660, AT4G27700, AT4G27875, AT4G27880, AT4G27900, AT4G27980, AT4G28140, AT4G28150, AT4G28160, AT4G28300, AT4G28790, AT4G28915, AT4G29240, AT4G29310, AT4G29580, AT4G29930, AT4G30010, AT4G30230,
AT4G30250, AT4G30540, AT4G30570, AT4G30650, AT4G30820, AT4G31310, AT4G31350, AT4G31360, AT4G31740, AT4G31875, AT4G31980, AT4G32360, AT4G32430, AT4G32475, AT4G32630, AT4G32700, AT4G32800, AT4G33060, AT4G33400, AT4G33560, AT4G33810, AT4G33900, AT4G33945, AT4G34380, AT4G34760,
AT4G34790, AT4G34950, AT4G35263, AT4G35270, AT4G35655, AT4G35670, AT4G35810, AT4G35940, AT4G35987, AT4G36090, AT4G36610, AT4G36700, AT4G36770, AT4G36790, AT4G36840, AT4G37180, AT4G37225, AT4G37235, AT4G37700, AT4G37820, AT4G37860, AT4G37920, AT4G38225, AT4G38280, AT4G38860,
AT4G39235, AT4G39300, AT4G39360, AT4G39750, AT4G39756, AT4G39795, AT4G40011, AT4G40020, AT4G40040, AT4G40042, AT4G40050, AT5G01050, AT5G01420, AT5G01430, AT5G01440, AT5G01590, AT5G01610, AT5G01720, AT5G01732, AT5G01870, AT5G02000, AT5G02210, AT5G02850, AT5G03310, AT5G03350,
AT5G03360, AT5G04160, AT5G04210, AT5G04270, AT5G04500, AT5G04840, AT5G05050, AT5G05370, AT5G05830, AT5G06050, AT5G06180, AT5G06520, AT5G06670, AT5G07040, AT5G07310, AT5G07590, AT5G07940, AT5G08180, AT5G08250, AT5G08270, AT5G08300, AT5G08305, AT5G08390, AT5G08565, AT5G08600,
AT5G08720, AT5G08760, AT5G09270, AT5G09560, AT5G09620, AT5G09655, AT5G09710, AT5G09711, AT5G09780, AT5G09800, AT5G09876, AT5G09940, AT5G10020, AT5G10120, AT5G10340, AT5G10580, AT5G10625, AT5G10690, AT5G10700, AT5G10710, AT5G10830, AT5G10980, AT5G11410, AT5G11900, AT5G11930,
AT5G12010, AT5G12880, AT5G12910, AT5G12980, AT5G14280, AT5G14550, AT5G14920, AT5G15220, AT5G15510, AT5G15690, AT5G15980, AT5G16230, AT5G16453, AT5G16460, AT5G16470, AT5G16650, AT5G16810, AT5G17190, AT5G17460, AT5G17980, AT5G18430, AT5G18460, AT5G18470, AT5G18475, AT5G18600,
AT5G18661, AT5G18740, AT5G18840, AT5G18850, AT5G18950, AT5G19050, AT5G19340, AT5G19590, AT5G19640, AT5G19680, AT5G19750, AT5G19930, AT5G19940, AT5G19950, AT5G19960, AT5G20045, AT5G20060, AT5G20190, AT5G20370, AT5G20700, AT5G20740, AT5G20950, AT5G21222, AT5G21960, AT5G22320,
AT5G22555, AT5G22580, AT5G23330, AT5G23480, AT5G23700, AT5G23989, AT5G24190, AT5G24210, AT5G24352, AT5G24390, AT5G24490, AT5G24593, AT5G25102, AT5G25240, AT5G25360, AT5G25550, AT5G25770, AT5G25870, AT5G26150, AT5G26260, AT5G26670, AT5G26990, AT5G27170, AT5G27220, AT5G27730,
AT5G27810, AT5G27920, AT5G27930, AT5G28090, AT5G28730, AT5G33439, AT5G34828, AT5G36160, AT5G37485, AT5G37490, AT5G37840, AT5G37870, AT5G37970, AT5G38000, AT5G38170, AT5G38180, AT5G38290, AT5G38910, AT5G38940, AT5G39230, AT5G39240, AT5G39560, AT5G39570, AT5G39870, AT5G39880,
AT5G39980, AT5G40490, AT5G40540, AT5G40800, AT5G41280, AT5G41620, AT5G41685, AT5G41760, AT5G41765, AT5G41770, AT5G42140, AT5G42203, AT5G42280, AT5G42325, AT5G42330, AT5G42700, AT5G42840, AT5G43175, AT5G43200, AT5G43210, AT5G43660, AT5G43770, AT5G43870, AT5G44578, AT5G44585,
AT5G44600, AT5G44690, AT5G44760, AT5G45060, AT5G45180, AT5G45450, AT5G45469, AT5G45490, AT5G45730, AT5G45880, AT5G45920, AT5G45950, AT5G45960, AT5G46600, AT5G46930, AT5G47070, AT5G47180, AT5G47590, AT5G47930, AT5G48190, AT5G48430, AT5G48610, AT5G48650, AT5G48770, AT5G48780,
AT5G48860, AT5G48900, AT5G49120, AT5G49130, AT5G49334, AT5G49470, AT5G49555, AT5G49760, AT5G49920, AT5G51110, AT5G51410, AT5G51530, AT5G51540, AT5G51590, AT5G51890, AT5G51950, AT5G51960, AT5G51980, AT5G52450, AT5G52990, AT5G53070, AT5G53260, AT5G53640, AT5G53650, AT5G54040,
AT5G54062, AT5G54300, AT5G54700, AT5G54890, AT5G55131, AT5G55132, AT5G55135, AT5G55180, AT5G55505, AT5G55508, AT5G55770, AT5G55780, AT5G55855, AT5G56240, AT5G56370, AT5G56440, AT5G56480, AT5G56990, AT5G57170, AT5G57340, AT5G57535, AT5G58660, AT5G58990, AT5G59000, AT5G59050,
AT5G59210, AT5G59330, AT5G59385, AT5G59970, AT5G59990, AT5G60010, AT5G60080, AT5G60130, AT5G60945, AT5G61190, AT5G61390, AT5G61400, AT5G61470, AT5G61560, AT5G61670, AT5G61680, AT5G61890, AT5G62200, AT5G62280, AT5G62570, AT5G62760, AT5G62770, AT5G62800, AT5G62865, AT5G62910,
AT5G63180, AT5G63270, AT5G63280, AT5G63380, AT5G63830, AT5G64170, AT5G64180, AT5G64460, AT5G65000, AT5G65005, AT5G65340, AT5G65660, AT5G65880, AT5G66440, AT5G66820, AT5G66960, AT5G67050, AT5G67220, AT5G67350, AT5G67488, AT5G67630, AT7SL-1, AtATG18a, ATB' BETA, ATCOAE,
ATFP8, ATH9, AtHB23, ATHSRP54A, ATLP-1, ATM, AtMYB103, ATN1, ATOEP16-4, ATPMEPCRD, AtRZ-1c, ATS1, ATTRX4, ATX1, AUF1, AVP1, B70, BAG7, BBM, BBX13, BEL1, BETAG4, BGAL17, BGAL3, BGLU11,
BGLU14, BGLU24, BGLU46, BGLU7, BHLH101, BIGYIN, BIK1, BIP1, BLH11, BLH2, BPM3, BRCC36A, BRG2, BRG3, BRU6, BSK2, BT4, BT5, BZIP34, bZIP58, CAMBP25, Cand1, CaS, CAT1, CAT4,
CAT7, CAX3, CCB3, CCH, CCR2, CCT, CDKD1;3, CDL1, CDS5, CER7, CERK1, CF9, CHR18, CHX18, CHX19, CHX25, CID4, CINV1, CIPK9, CKX5, CLE2, CLE26, CLE27, CLE40, CLE9,
CLP2, CLV2, CLV3, CML38, CNGC15, CNX2, CNX5, COPT1, COPT2, COX6B, CPK6, CPK7, CPL1, CPN10, CPSRP54, CPT, cPT5, cPT9, CRF3, CRF6, CRK30, CRK33, CRK36, CRK37, CRR21,
CRR4, CSLB06, CSTF77, CTF18, CWINV2, CYCD1;1, CYCD3;2, CYP706A2, CYP706A6, CYP707A2, CYP709B3, CYP714A1, CYP716A1, CYP71A28, CYP71B21, CYP71B29, CYP71B9, CYP72A7, CYP735A2, CYP76C2, CYP78A8, CYP82G1, CYP94C1, DABB1, DAD1,
DAR5, DAU1, DAW1, DDL, DET2, DFL2, DLAH, DMP2, DMS11, DND1, DOF6, DPA, DPMS3, DR4, DREB19, DRM3, DRT112, DSPTP1, DSS1(I), DUR3, DWF5, EB1a, EB1C, EBF1, EBS1,
EBS3, ECA4, EDA3, EER4, EIF4A1, ELF7, ELI3-1, emb1027, EMB1270, EMB1674, EMB2423, EMB2743, EMB3012, EMB3101, EMB3143, EMB975, EML4, ENOC, ERD1, ERD10, ERF2, ERF4, ERL1, ESP, ETC1,
EXL4, EXO70H3, EXO70H7, EXPA12, EXT-like, FAAH, FAP1, FAR5, FBH3, FBH4, FBL17, FDH, FEI2, FER1, FKBP15-1, FLA15, FLR1, FOLT1, FPS2, FRO5, FRU, FSD1, ftsh7, FTSZ2-1, FUC1,
G2484-1, G3Pp1, G6PD6, GA3OX3, GAD, GAE5, GAF1, GATA26, GATL6, GC5, GDAP1, GDH1, GDPD2, GDU1, GEA6, GER2, GG1, GGPS6, GH3.3, GH3.9, GH9A3, GH9B1, GH9B11, GH9B7, GILP,
GIP1, GK-1, GLA1, GLK2, GLR2.8, GLR3.5, GLTP1, GLTP2, GLX2-4, GLYR1, GOS12, GPAT2, GPCR, GPP1, GPT1, GPX8, GR, GR-RBP2, GRF1, GRF11, GRP16, GSTF2, GSTF9, GSTT2, GSTU20,
GSTU5, GTG2, GulLO1, GulLO3, GulLO4, GulLO6, HA11, HA4, HA7, HAE, HAF01, HAM1, HAT2, HAT3, HAT9, HB-3, HB-8, HB2, HB40, HCD1, HDG3, HDS, HEB1, HEMA1, HEMC,
HHP4, HIP1, HIT1, HMGB3, HPL1, HPY2, HSF1, HSF3, HSFA7A, HSP91, HTA8, HVA22K, HYD1, IAA15, IAA2, IAA6, ICR1, IDH-VI, IDH1, ILR1, IMPA-7, INDH, IPP2, IPT3, IPT7,
IPT8, iqd33, iqd8, IRX12, ISA1, IYO, J2, JMJ18, JR1, KCO3, KCS19, KCS6, KCS8, KINESIN-13A, KMS1, KNAT1, KUOX1, LACS8, LAF3, LAG1, LAP1, LAP2, LARP6c, LBD13, LBD15,
LBD2, LBD33, LCR12, LCR22, LCR67, LCR7, LCR75, LCV1, LEA, LEA14, LEA3, LECRKA4.1, LEJ1, LEW3, LFY, LGT5, LHY, LKP2, LOG4, LON4, LOX6, LPP4, LSH8, LTP12, LUL2,
LZF1, MAC3A, MAC3B, MAF4, MAF5, MAN1, MAP1C, MAP65-8, MAP70-4, MAPKKK5, MC4, MDH, MDHAR, MEB1, MEE29, MEE3, MEE39, MEE8, MEF8S, MES19, MES6, Mfl1, MGT5, MIM, MIR156d,
MIR157d, MIR162a, MIR162b, MIR167b, MIR169c, MIR169d, MIR169g, MIR169n, MIR172c, MIR397a, MIR397b, MIR398b, MIR398c, MIR408, MIR838, MIR857, MIRO2, MKK10, ML5, MLO11, MLP168, mMDH1, MNP, MOS1, MOT1,
MPK18, MPK19, MPPalpha, MSH3, MSL5, MSR2, MSRB8, MTM2, MYB102, MYB12, MYB121, MYB28, MYB50, MYB53, MYB70, MYB80, MYB97, MYC3, NAC015, NAC023, NAC038, NAC052, NAC061, NAC070, NAC090,
NAC103, NADK1, NAP1;4, NCED3, NDT1, NEK4, NF-YA2, NF-YB12, NF-YB13, NF-YB4, NF-YC11, NF-YC5, NFD2, NFD6, NHX6, NINJA, NIT1, NOP10, NPG1, NPL41, NRAMP3, NRAMP6, NRPB1, NRPB8B, NRT2.3,
NSP5, NUC-L1, NUDT16, NUDT22, NUDT3, NUFIP, NUP1, OCT1, OLEO1, ORC2, ORP4A, OSB4, OTP43, OTP81, PAA2, PAB6, PAF2, PAR1, PAS2, PBRP, PCB2, PCC1, PCK2, PDE135, PDE247,
PDE312, PDE345, PDF1.2b, PDS1, PEP, PEX7, PFD5, PFK7, PFL, PGGT-I, PGM2, PGSIP6, PGSIP7, PHE1, Phox4, PHT1;3, PHYB, PI4K GAMMA 4, PID, PIN4, PIP3, PIRL6, PIS1, PLDP2, PLP3b,
PLP9, PMAT1, PMH1, PMSR4, PNG1, POB1, POLA2, PP2CA, PP7, PPa6, PPC2, PPOX, PR4, PR5K, PRA1.B2, PRHA, PRK4, PRP40C, PRSL1, PRXCA, PSAO, PSBW, PSY1, PTAC12, PTF1,
PUM12, PUP17, PUP2, PUP5, PUT2, PYL3, PYL7, RAB18, RABA2c, RABA4C, RABG3E, RAC3, RALFL19, RALFL2, RALFL6, RAP2.1, RAPTOR1, RAPTOR2, RAV2, RBL3, RBP47C, RD19, RD26, RFO1, RGA1,
RGTA2, RGXT3, RH1, RH39, RHL41, RKD3, RL3, RLF, RLM1, RLP13, RLP43, RLP56, RLP57, ROPGEF1, ROPGEF14, ROPGEF9, ROS4, ROXY1, RP1, RPF3, RPL9, RPN10, RPP4, RPS1, RPS10,
RPS19, RPS4, RPT2a, RPT2b, RPT4A, RR16, RR2, RRF, RRP41, RRS1, RS31, RS40, RSW3, RSY3, SAD1, SAG12, SAG18, SAG29, SAMBA, SAUR36, SAUR9, SBE2.2, SCAR4, SCE1, SCL33,
scpl35, SCPL43, SDG11, SDG14, SDG16, SDG29, SDH3-1, SDR2, SEC61 BETA, SECE1, SEN1, SGP2, SHA, SHN1, SHV3, SIB1, SIC, SIEL, SK 11, SKdZeta, SKIP16, SKIP6, SKS1, SKS2, SLAH2,
SLAH3, SLY1, SMZ, SOS4, SOT18, SPC98, SPCH, SPL11, SPL9, SPPL1, SPPL4, SPX1, SQS1, SR, SRC2, SS3, SSL4, ST4B, STL2P, STN7, STT3B, STY2, STZ, SUMO5, SUS6,
SUT4, SVR7, SWEET10, SWEET12, SWEET17, SYN1, SYP121, SYP72, TADA, TAF15b, TAF7, TAR2, TAT3, TBL16, TCP10, TCP24, TCP5, TCP9, TED4, TED6, TEL1, TEM1, TES, TET9, TGH,
TH9, THO7, TIM23-3, TIP, TIP2;2, TIP4;1, TK1b, TLL1, TLP7, TMO6, TO2, TOC33, TOM20-2, TOP1BETA, TPD1, TPK4, TPPH, TPR14, TPR9, TPS11, TRM13, TRM8, TSD2, TT10, TT12,
TT7, TT8, TTL3, TUB8, TY1, UBC18, UBC22, UBC35, UBP14, UBP5, UCP3, UGP2, UGT71B5, UGT71C2, UGT73B3, UGT74F2, UGT78D1, UGT78D3, UGT84A1, UGT85A1, UMAMIT19, UMAMIT32, UMAMIT47, UNE11, UNE12,
UREG, URO, UVI4, UVR8, VAB1, VIN3, VLN2, VND1, VPS20.1, VTI13, WAVE2, WNK10, WNK2, WOX1, WRKY12, WRKY31, WRKY4, WRKY42, WRKY67, WRKY71, XCT, XI-I, XTH14, XTH25, XTH31,
XTH9, XXT5, Y14, YLS2, YSL2, YSL4, YUC11, YUC9, ZAC, ZFHD1, ZFP1, ZFP11, ZFP8, ZIP10, ZIP2, ZIP4, ZIP5, ZIP7, ZW2

Regulon: SPL1 binding targets
Family: SBP
Product: squamosa promoter binding protein-like 1
GEO sample: GSM1925627
